membrane repolarization during action potential
Homo sapiens, miEAA, miRPathDB GO Biological process mature

microRNAs (2):
- hsa-miR-200c-5p
- hsa-miR-550a-3p
